Organism: Homo sapiens
Source: miEAA, NPInter mature

microRNAs (8):
hsa-miR-30b-3p, hsa-miR-298, hsa-miR-374b-3p, hsa-miR-3179, hsa-miR-873-5p, hsa-miR-4271, hsa-miR-3154, hsa-miR-3192-5p

microRNA set: DIRC1
